Organism: Saccharomyces cerevisiae S288C
Source: Saccharomyces Genome Database phenotype annotations

Genes whose perturbation gives this phenotype (1):
- UGP1 (UTP glucose-1-phosphate uridylyltransferase): repressible, classical genetics PMID:9252577

Phenotype: chemical compound accumulation: decreased (UDP-D-glucose)
Parent terms: is a chemical compound accumulation: decreased
